Organism: Homo sapiens
Source: ChEA3 tissue library, innate immunity
Content: genes co-expressed with the factor in samples of this tissue

Co-expressed genes (300):
THAP3, GPATCH3, ATOX1, GFER, SELENOO, STX5, CYBA, XAB2, CTD-2192J16.22, NFKBIE, MMP24OS, RILP, LMF2, TSSC4, RP4-583P15.15, INAFM1, EMP3, WASH3P, CTU1, FO538757.1, AP5Z1, MAP2K2, JOSD2, MOB2, NFKBIB,
MPDU1, UBE2J2, TYMP, FPGS, ZGPAT, MZT2B, OGFR, ATG4D, SNF8, WASHC1, IFI27L2, YJU2, MRPL28, FBXL15, TMUB1, SMG9, LYSMD4, RP11-134F2.8, EGLN2, SIRT6, NENF, TMEM79, SDHAF2, PLEKHO1, MCRIP1,
EVA1B, BAG1, ZNF579, CHMP4B, EDF1, RBM42, RELB, CCM2, ZFPM1, C11orf68, DPP7, FASTK, PPP4C, SPHK1, CHMP6, LENG9, TEN1, MRPL54, CHKB, MCRIP2, POLR2L, RP11-435I10.4, AURKAIP1, MSRB2, LENG1,
SLC66A2, BST2, CDK9, ORAI1, RAD9A, RNASEK-C17orf49, METRNL, E4F1, NAPA, IKBKG, ARFGAP1, TUSC2, EIF4EBP3, SAP30BP, CPTP, SERTAD1, TPRA1, R3HDM4, DTX2, RHBDD3, RP11-574K11.31, NANS, PSMC1, BATF, TOM1,
MRPL23, ELMO3, MRPL41, NDUFA11, CIAO2B, CFD, NDUFB11, YIPF2, RP11-710M11.1, FAAP20, PDRG1, CCDC9, ARMC5, DNLZ, LIN37, BRMS1, CFAP410, LAGE3, ARSA, RFXANK, LTC4S, RPS9, AP003419.11, TPGS1, SPATA2L,
C1QA, ZNF787, DGAT1, FKBP2, ADRM1, UNC93B1, TMEM219, UBE2S, SURF1, SCAND1, MBD3, AC110615.1, MRPL14, NUDT14, TFPT, GADD45GIP1, ANAPC2, COMTD1, TMEM115, SCN1B, C1orf122, NICOL1, SCAF1, CTC-479C5.12, POMZP3,
C18ORF21, DHRS4L2, RALY, ROMO1, BLOC1S1, TEN1-CDK3, WASH6P, ZNF598, B3GAT3, IDUA, NDUFA13, ARAF, TRAPPC1, ADAP1, CISD3, TMEM234, PET100, PRR5, RP1-228P16.1, SERTAD3, DPM3, CLEC11A, MANBAL, KRTCAP3, INO80B-WBP1,
VPS18, PQBP1, URM1, RP11-81A22.5, RAB4B, CHMP1A, VAV1, PTCHD3P1, CCDC124, KEAP1, MRPL27, SSNA1, GGN, HLX, ROM1, STARD10, SDF2L1, FBXW4, EMC10, GPAT4, RP9, ZNF428, SNRNP35, AAMDC, SAT2,
TREH, COX6B1, STAC3, DOHH, CH507-9B2.9, CDC34, NOC4L, FUOM, EIF1, ATRIP, MMACHC, DAPK3, ALYREF, TMEM161A, TRAPPC6A, DRAP1, FAM50A, S100A4, MGMT, ARID5A, RPL36AL, ADIRF, METTL1, CCDC61, MIIP,
RFNG, ILKAP, STX4, AP000347.4, RPL3P4, GS1-393G12.13, MSRA, HDAC11, SF3B5, TECRP1, NECTIN2, H2AJ, RHOG, PMFBP1, SERF2, SEM1, NME3, PHKG1, MPND, MVB12A, PTGIR, NINJ1, HDAC10, COMMD7, EML3,
MTCP1, SNX22, UBALD2, C8orf76, CTC-260F20.3, UBA52, ZBTB17, AC002398.9, EXOSC4, BCL3, CTD-2510F5.6, GNPTG, TSPAN33, CCNQ, GMPPA, GSTO1, CNTD1, NOSIP, TRADD, LMAN2, SCO2, EMC9, MAD2L1BP, EMD, ARFRP1,
SCX, AP2S1, FRG1CP, NUDT1, ZNHIT2, BAX, NANOS3, ELOB, PBDC1, SLC52A2, RP13-512J5.1, UBL5, ZFPL1, TMEM208, ORMDL2, UPP1, C1orf54, NSUN5P2, SERPINB6, C1orf50, CAPNS1, SLC25A28, RNF25, S100A6, MRPL20

Transcription factor: ZNF784 (zinc finger protein 784)
